Organism: Homo sapiens
Source: Enrichr library ARCHS4 TFs Coexp
Set type: genes whose expression correlates most with the named gene across public RNA-seq samples
Resource: http://amp.pharm.mssm.edu/archs4

Genes (299):
ABCA7, AC013264.1, ACAP1, ADA, ADAMTS17, ADCY7, ADD3, AKNA, AL034550.1, ANKRD44, ANTXRLP1, APBB1IP, ARHGAP25, ARHGAP30, ARHGAP4, ARHGAP45, ARHGAP9, ARHGDIB, ARHGEF1, ARHGEF18, ARID1A, ASXL1, ATM, ATP11B, ATP2A3,
ATP8B2, ATXN2L, ATXN7, BACH2, BCL11B, BTG1, BTN3A1, BTN3A3, CACNA1I, CAMK4, CARD11, CARMIL2, CASP8, CCDC69, CCDC88C, CCND3, CCR12P, CCR9, CD1B, CD1E, CD247, CD28, CD3D, CD3E, CD3G,
CD4, CD48, CD5, CD6, CD7, CD8B, CDC25B, CDC42SE1, CDK6, CDKN1B, CHD3, CHMP7, CLEC2D, CORO1A, CSK, CTB-133G6.1, CTD-2207O23.3, CYFIP2, CYLD, CYTH1, CYTIP, DDX17, DEF6, DENND1C, DENND2D,
DENND4B, DGKA, DIAPH1, DOCK10, DOCK11, DOCK2, DOCK8, DTX1, E2F2, E2F3P1, EDEM1, EEIG1, EMB, EML3, EPHB6, ERAP2, ETS1, EVI2B, EVL, FAM53B, FAM78A, FCMR, FGD3, FLI1, FLT3LG,
FMNL1, FNBP1, FYB1, FYN, GBP2, GIMAP1, GIMAP1-GIMAP5, GIMAP4, GIMAP5, GIMAP6, GIMAP7, GIMAP8, GMIP, GPR174, GPSM3, GRAP, GRAPL, GRK2, GRK6, GVINP1, HCFC1, HCLS1, HDAC4, HDAC7, HECA,
HIVEP2, HLA-B, HLA-E, HNRNPUL1, IFI16, IKZF1, IKZF2, IKZF3, IL10RA, IL16, IL27RA, IL7R, INPP4A, INPP5D, IPCEF1, ISY1-RAB43, ITGA4, ITGAL, ITK, ITPKB, JADE2, JAK3, KAT6A, KCNA3, KDM2A,
KLF13, KLF2, KMT2D, KRT72, KRT73, LAT, LBH, LCK, LCP1, LCP2, LDLRAP1, LENG8, LIMD2, LMNB1, LNPEP, LRCH4, MAP3K1, MBNL1, MED12, MKI67, MLLT6, MOB3A, MSN, MYO1G, NCKAP1L,
NFATC3, NLRC3, NLRC5, NLRP1, NOP53, NOTCH1, NUP210, OGT, OXNAD1, P2RY8, PACS1, PASK, PBXIP1, PDE7A, PGGHG, PIK3CD, PIK3IP1, PITPNM2, PLCG1, POM121, PPM1M, PPP6R1, PRKCH, PRKCQ, PRKD2,
PRR12, PSD4, PSTPIP1, PTPN6, PTPRC, PVRIG, RAB43, RAC2, RAG1, RAG2, RASA3, RASAL3, RASGRP1, RASGRP2, RASSF3, RASSF5, RBL2, RCSD1, RESF1, RIPOR2, RNF166, RNF44, RNPEPL1, RP11-1094M14.8, RP11-564A8.8,
RP11-686D22.10, S1PR1, S1PR4, SASH3, SELPLG, SEMA4D, SEPTIN1, SEPTIN6, SEPTIN9, SETD1B, SF1, SH2D1A, SH3KBP1, SH3TC1, SLC7A6, SLFN5, SMAP2, SMCHD1, SPN, SPOCK2, SRCAP, SRRM2, SSH2, STARD5, STAT5B,
STAT6, STK10, STK38, STK4, SUN2, SYNE3, TAGAP, TBC1D10C, TFDP2, THEMIS, TLE5, TMC6, TMC8, TMEM131L, TMEM63A, TMPO, TRABD2A, TRAC, TRAF3IP3, TRANK1, TRAPPC10, TRAT1, TRAV1-1, TRAV12-3, TRAV13-2,
TRAV20, TRAV23DV6, TRAV9-2, TRBC1, TRBC2, TRBV24-1, TRBV3-1, TRBV5-4, TRBV6-6, TRRAP, TTC7A, TXNIP, UBASH3A, UBTF, USP20, VAV1, WAS, WIPF1, XPO6, ZAP70, ZNF101, ZNF107, ZNF276, ZNF831

Set: LEF1 human tf ARCHS4 coexpression
